Organism: Mus musculus
Source: miEAA, GO Annotations indirect mature

microRNAs (16):
mmu-miR-673-5p mmu-miR-27b-3p mmu-miR-495-3p mmu-miR-669b-5p mmu-miR-425-5p mmu-miR-770-5p mmu-miR-1192 mmu-miR-337-3p mmu-miR-3058-5p mmu-miR-3966 mmu-miR-5123 mmu-miR-1298-5p mmu-miR-767 mmu-miR-802-5p mmu-miR-27a-3p mmu-miR-5125

microRNA set: U6 snRNP (GO:0005688)
